Organism: Schizosaccharomyces pombe
Source: PomBase single-locus phenotype annotations

Genes whose perturbation gives this phenotype (3):
- plo1 (Polo kinase Plo1): plo1-24c (unknown, Not assayed or wild type, microscopy) PMID:24920823
- byr4 (two-component GAP Byr4): byr4-7A (amino_acid_mutation, Not assayed or wild type, microscopy) PMID:24920823
- dnt1 (nucleolar protein Dnt1): dnt1delta (deletion, microscopy) PMID:22809626

Phenotype: increased protein localization to mitotic spindle pole body during metaphase
A cell phenotype observed in the vegetative growth phase of the life cycle in which the localization of a protein to the mitotic spindle pole body is increased during metaphase.
Identifier: FYPO:0002970
Synonyms: increased protein localisation to mitotic spindle pole body during metaphase; increased protein localization to mitotic SPB during metaphase; increased protein localization to mitotic spindle pole body during mitotic metaphase; increased protein localization to spindle pole body during metaphase during vegetative growth
Parent terms: is a increased protein localization to mitotic spindle pole body
